# Nr2f6 (nuclear receptor subfamily 2, group F, member 6)

Organism: Mus musculus
Source: DoRothEA
Confidence scale: A (highest, curated) to E (lowest, predicted from motifs or co-expression)

Confidence C, negative mode of regulation (32):
- Apob (apolipoprotein B)
- Ttc7 (tetratricopeptide repeat domain 7)
- Gpt2 (glutamic pyruvate transaminase (alanine aminotransferase) 2)
- Spag9 (sperm associated antigen 9)
- Impa2 (inositol monophosphatase 2)
- Osbpl10 (oxysterol binding protein-like 10)
- Ccdc12 (coiled-coil domain containing 12)
- Arhgef16 (Rho guanine nucleotide exchange factor 16)
- Gramd4 (GRAM domain containing 4)
- Plcb1 (phospholipase C, beta 1)
- Ptprf (protein tyrosine phosphatase receptor type F)
- Plcd3 (phospholipase C, delta 3)
- Myo18a (myosin XVIIIA)
- Ksr1 (kinase suppressor of ras 1)
- Rab31 (RAB31, member RAS oncogene family)
- Lhcgr (luteinizing hormone/choriogonadotropin receptor)
- Aspscr1 (ASPSCR1 tether for SLC2A4, UBX domain containing)
- Rab11fip4 (RAB11 family interacting protein 4 (class II))
- Hivep2 (human immunodeficiency virus type I enhancer binding protein 2)
- Sfxn5 (sideroflexin 5)
- Rxra (retinoid X receptor alpha)
- Rbpj (recombination signal binding protein for immunoglobulin kappa J region)
- Lsm4 (LSM4 homolog, U6 small nuclear RNA and mRNA degradation associated)
- Aff1 (AF4/FMR2 family, member 1)
- Phactr2 (phosphatase and actin regulator 2)
- Agpat3 (1-acylglycerol-3-phosphate O-acyltransferase 3)
- Trnp1 (TMF1-regulated nuclear protein 1)
- Mvk (mevalonate kinase)
- Vps54 (VPS54 GARP complex subunit)
- Arid5b (AT-rich interaction domain 5B)
- Atp2b2 (ATPase, Ca++ transporting, plasma membrane 2)
- Slc1a7 (solute carrier family 1 (glutamate transporter), member 7)
